Organism: Homo sapiens
Source: Enrichr library Rummagene transcription factors
Set type: gene sets mined from supplementary tables of open-access papers
Resource: https://rummagene.com/

Genes (24):
- CCDC88C (coiled-coil and HOOK domain protein 88C)
- FNBP4 (formin binding protein 4)
- ABI3BP (ABI family member 3 binding protein)
- ATXN2 (ataxin 2)
- CRHR1 (corticotropin releasing hormone receptor 1)
- SH2B3 (SH2B adaptor protein 3)
- RERE (arginine-glutamic acid dipeptide repeats)
- RREB1 (ras responsive element binding protein 1)
- LINC02210-CRHR1 (LINC02210-CRHR1 readthrough)
- TCF7L2 (transcription factor 7 like 2)
- HMGA2 (high mobility group AT-hook 2)
- ELP4 (elongator acetyltransferase complex subunit 4)
- CUX2 (cut like homeobox 2)
- VGLL4 (vestigial like family member 4)
- THADA (THADA armadillo repeat containing)
- TAL1 (TAL bHLH transcription factor 1, erythroid differentiation factor)
- TNXA (tenascin XA (pseudogene))
- TNXB (tenascin XB)
- CHEK2 (checkpoint kinase 2)
- TFAP2B (transcription factor AP-2 beta)
- FAM13A (family with sequence similarity 13 member A)
- NSF (N-ethylmaleimide sensitive factor, vesicle fusing ATPase)
- LTBP3 (latent transforming growth factor beta binding protein 3)
- ARID5B (AT-rich interaction domain 5B)

Gene set: PMC10335935-41588 2023 1428 MOESM5 ESM.xlsx-Table S15 Coloc MR traits-Unnamed 11 NR3C2
Study: PMC10335935
